Organism: Homo sapiens
Source: Probes & Drugs

Targets (4):
- EP300 (EP300 lysine acetyltransferase): biochemical pActivity 4.65
- BRPF1 (bromodomain and PHD finger containing 1): biochemical pActivity 4.58
- CREBBP (CREB binding lysine acetyltransferase): biochemical pActivity 4.74
- BRD4 (bromodomain containing 4): biochemical pActivity 4.89

Compound: PD217951
